Organism: Xenopus tropicalis
Source: Gene Ontology annotations
Aspect: molecular function
Evidence codes: IBA biological aspect of ancestor; IEA electronic annotation

Genes annotated directly (4):
- sds (serine dehydratase): enables, IEA; IBA
- sdsl (serine dehydratase like): enables, IEA; IBA
- srr (serine racemase): enables, IEA; IBA
- XB5822195 (threo-3-hydroxyaspartate ammonia-lyase-like): enables, IBA

GO term: L-serine ammonia-lyase activity
Catalysis of the reaction: L-serine = pyruvate + NH4+.
Identifier: GO:0003941
Synonyms: L-serine deaminase activity; L-serine hydro-lyase (deaminating) activity
Parent terms: is a ammonia-lyase activity
